Organism: Homo sapiens
Source: ChEA3 tissue library, circulatory
Content: genes co-expressed with the factor in samples of this tissue

Co-expressed genes (300):
PTCHD3P1, AARS2, RBM14-RBM4, SLC26A1, ZNF79, TRIM35, TAS1R3, ZBTB17, RP11-45M22.4, PFKL, CPLANE2, TRIM3, DGKQ, VPS18, IFT140, FBXW5, MIB2, VPS16, QRICH2, NEURL4, AC010642.2, FBXL14, TMEM121, KEAP1, MVP,
STRIP1, ARHGEF18, SBF1, RP13-128O4.3, PELI3, AC127070.1, TUBGCP2, GTF3C1, TCAF1P1, ZNF646, HPS6, WDR81, TBC1D29P, JMJD4, CTDP1, LMAN2, GPT, ZNF324, USP19, TIGD5, PPP1R37, IMPDH1P10, LZTR1, RPUSD2, TMEM250,
SLC43A1, IRF2BP1, BICD2, HEXIM2, CACTIN, DHX38, ZNF526, ZNF71, PPP1R3F, SNAP47, DNAJC5, EXOC7, PPP4C, UNC45A, KATNIP, FBF1, PLEKHF1, RXFP4, AC093724.2, GNRHR2P1, PHRF1, EHMT2, GALK1, KLHL22, PLEC,
TMEM101, PAOX, ACTL10, TEKTIP1, AMDHD2, ANKRD24, CEP164, PPP1R26, SBNO2, CSPG4P5, MTCL1, SLC35G6, DVL2, CCDC142, TNIP2, PEX10, TMX2-CTNND1, GCC1, DCTN1, AC023908.1, ZSCAN20, STK11, TSSC4, AKR1E2, THAP11,
UBE2O, CUL9, TSSK5P, KLHL25, EML2, AC003002.6, CLPB, TTLL1, RP11-98J23.2, SLC7A5P2, SLC38A10, OSBPL5, RP11-887P2.3, RNF31, APBB1, SURF4, E4F1, FBXO31, NTN3, POLG, PLCB3, PTDSS2, DBNL, ZNF696, DEXI,
TRMT2A, ZBTB42, ZBTB45P1, ALG12, PLCD1, ABCB6, SNPH, ABHD16A, GJD3, VILL, COMT, NIBAN2, RP11-506H20.2, RNF123, TBC1D3P5, FLNA, ELOA3BP, SMARCD2, AEN, PWWP2B, LRP3, AL513122.1, HAGHL, NFKBIL1, CBY3,
ZBTB22, COPG1, INTS5, MYO1C, GAPDHS, BRF1, LLGL1, BRPF1, CTBP2P8, AIP, RPTOR, ANKRD27, YIPF2, PEX6, MAD1L1, ADAMTS13, WDR25, ARMC6, ESRRA, DDX49, GPSM1, APBA2, LGR6, KIF7, RP11-927P21.7,
LAMB2, EVC2, RETREG2, SKIC2, MARCKSL1P1, FZR1, CTD-2547E10.3, FARS2, TYK2, CCR3, ACAP3, RP11-439M15.1, PARS2, TRMT1, AKT1, AMBRA1, TG, TYSND1, ABCC10, NADSYN1, LMNA, ZNF205, PFN1P3, RTL1, DVL1,
LONP1, RBM10, PPP6R2, ME3, RP11-162P23.2, SCRIB, OGFOD3, CAMK1, RP11-574F21.3, ABCD1, FADD, NPM3, ZBED1, WDR24, BORCS6, CRELD2, GCN1, CASTOR2, TTLL11, SELENOO, AC003005.4, TMCC2, RNH1, DNAJA3, KRT19,
RIMKLBP2, FLII, CAPN10, RP11-231C14.6, CCDC78, TTC38, ARFRP1, PLEKHM2, MOB2, CTD-2302E22.5, ARAP1, PRMT7, SLC33A2, KIAA2013, PMS2P3, HGS, UNC93B1, RP11-395C17.1, KCNJ12, IMP3, DNAAF19, FAM50B, RTEL1P1, SLC12A4, GPR153,
CLXN, PREB, YAE1, SDHAP2, AC005086.3, RP11-1212A22.1, RP11-12A20.4, NPRL2, NHLRC1, GMPPB, ZNF668, EIF3G, PNPLA6, DUS3L, ALOX12, ACTG1P10, STX10, PSEN2, ZFP41, TBL3, UAP1L1, STX16-NPEPL1, ACTR1B, AHNAK2, UBA52P8,
ZNF771, ZNF672, PLEKHJ1, DNASE1L2, AXIN1, FLYWCH1, ZBTB47, POR, RP13-39P12.2, ZNF497, EIPR1, GIPC1, ATP8B2, IFT172, PHB1P21, ELL3, PLXNA1, RP11-298A10.1, AC012362.3, CENPB, HDAC11, DHX16, CH17-39B16.2, CARD9, ZNF425

Transcription factor: ZNF324B (zinc finger protein 324B)
